apoptotic process involved in blood vessel morphogenesis
Rattus norvegicus, Gene Ontology annotations

Any apoptotic process that is involved in blood vessel morphogenesis.

Identifier: GO:1902262
Synonyms: apoptotic cell death involved in patterning of blood vessels; apoptotic programmed cell death involved in patterning of blood vessels; programmed cell death by apoptosis involved in patterning of blood vessels
Parent terms: is a apoptotic process involved in morphogenesis; part of blood vessel morphogenesis
Aspect: biological process
Evidence codes: ISO sequence orthology

Genes annotated directly: acts upstream of or within, ISO (6):
Bak1, Lrp5, Bax, Wnt7b, Spi1, Lef1
